developmental and epileptic encephalopathy 25
Rattus norvegicus, Rat Genome Database disease ontology annotations

A developmental and epileptic encephalopathy characterized by onset in early infancy of refractory seizures, global developmental delay with intellectual disability, persistent neurologic symptoms, and dental anomalies that has material basis in homozygous or compound heterozygous mutation in the SLC13A5 gene on chromosome 17p13.

Identifier: DOID:0080453
Synonyms: DEE25; developmental and epileptic encephalopathy 25 with amelogenesis imperfecta; early infantile epileptic encephalopathy 25; early infantile epileptic encephalopathy 25 with amelogenesis imperfecta; EIEE25; SLC13A5 citrate transporter disorder
Parent terms: is a early infantile epileptic encephalopathy; is a autosomal recessive disease; is a developmental and epileptic encephalopathy
Evidence codes: ISO sequence orthology

Genes annotated directly (1):
- Slc13a5 (solute carrier family 13 member 5): ISO from OMIM; ISO from ClinVar PMID:16199547
